Organism: Homo sapiens
Source: MSigDB 2026.2.Hs, Human Phenotype Ontology

Members (47):
AK2, BCL11B, CD247, CD27, CD3D, CD3E, CIITA, COPG1, DCLRE1C, EXTL3, FOXN1, IKBKB, IKBKG, IL2RA, IL2RG, IL7R, ITPR3, JAK3, KLHDC8B, KNSTRN, MALT1, MCM10, MGAT2, MYD88, NHEJ1,
PIK3CD, PNP, PTCRA, PTPRC, RAC2, RAG1, RAG2, RASGRP1, RELB, RFX5, RFXANK, RFXAP, RMRP, RNU6ATAC, SLF2, STAT1, SYK, TNFRSF9, TOP2B, TTC7A, WAS, ZAP70

Set: HP_DECREASED_MITOGEN_INDUCED_T_CELL_PROLIFERATION
Decreased mitogen-induced T-cell proliferation. Abnormal decrease of T cell proliferation in response to mitogenic stimuli. This is commonly measured through intracellular expression of Ki67, decreasing surface expression of carboxyfluorescein diacetate (CFSE), or 3H-thymidine incorporation. Length of incubation, specific stimulus and strength of stimulation may vary between laboratories. []
Exact source: HP:0031381
